# LINC02658

Organism: Homo sapiens
Source: Enrichr library lncHUB lncRNA Co-Expression
Set type: genes whose expression correlates most with the named gene across public RNA-seq samples
Resource: https://amp.pharm.mssm.edu/lnchub/

Genes (100):
ACKR5, ACSBG2, ACTL7A, ACTL7B, ACTL9, ACTRT2, ADAM30, AKAP4, ANKRD7, BOD1L2, BPIFA3, C10orf53, C10orf62, C16orf78, C16orf82, C1orf185, C20orf173, CAPZA3, CATSPERZ, CCDC42, CCDC70, CCT8L2, CD209, CETN1, CIMIP4,
CMTM2, CXCL12, CYLC2, DIRC1, DKKL1, DNAJB8, FAM209B, FAM20C, FAM24A, FOLR2, FSCB, GARIN3, GK2, H1-7, HMGB4, IQCF2, IQCF3, IRGC, KDELR2, KIF2B, LELP1, LRP1, LTV1, MMP23B, MRPL20,
NECAP2, ODF1, OR5D13, P3R3URF, PDHA2, PGK2, PHF7, PLAC9, POM121L12, PPP3R2, PRKACG, PRM1, PRM2, PRM3, PRR30, PTGFR, PTX3, RNF151, SAXO1, SCP2D1, SEPTIN12, SF3B5, SMCP, SPATA16, SPATA19,
SPATA3, SPEM1, SPEM2, SPPL2C, SSMEM1, SUN5, TEX38, TEX44, TEX46, TEX51, TKTL2, TMCO2, TMCO5A, TMEM196, TMEM225, TNP2, TPD52L3, TSACC, TSSK1B, TWIST2, UBE2J2, UBL4B, UBQLN3, ZNRF4, ZPBP
